larval segmental nerve root
Drosophila melanogaster, Alliance of Genome Resources curated wild-type expression

The continuation of the neurite bundle and associated glia of the larval segmental nerve, inside the ventral nerve cord.

Identifier: FBbt:00007599
Parent terms: is a nerve root; is a neuron projection bundle of larval ventral nerve cord; part of larval ventral nerve cord
Child terms with annotated genes: segmental nerve root glial cell (7)

Genes expressed here (2):
- dlg1 (discs large 1): (embryonic stage 17, immunohistochemistry) PMID:18501681; (embryonic stage 15, immunohistochemistry) PMID:18501681; 1 more
- sas (stranded at second): (embryonic stage 16, immunohistochemistry) PMID:23764287

Further genes annotated to more specific terms (7):
- Ntan1 (N-terminal amidohydrolase 1)
- nrv2 (nervana 2)
- H15 (H15)
- bero (belly roll)
- eEF1alpha1 (eukaryotic translation elongation factor 1 alpha 1)
- loco (locomotion defects)
- ftz (fushi tarazu)
